Organism: Schizosaccharomyces pombe
Source: Gene Ontology annotations
Aspect: biological process
Evidence codes: IBA biological aspect of ancestor; IEA electronic annotation

Genes annotated directly (1):
- erg9 (squalene synthase Erg9): involved in, IEA; IBA

Further genes annotated to more specific terms (3):
fps1, spo9, idi1

GO term: farnesyl diphosphate metabolic process
The chemical reactions and pathways involving farnesyl diphosphate, an intermediate in carotenoid, sesquiterpene, squalene and sterol biosynthesis, as well as a substrate in protein farnesylation.
Identifier: GO:0045338
Synonyms: farnesyl diphosphate metabolism
Parent terms: is a phospholipid metabolic process; is a terpenoid metabolic process
Child terms with annotated genes: trans, trans-farnesyl diphosphate biosynthetic process (3)
